# YH13 CENTRAL NERVOUS SYSTEM

Organism: Homo sapiens
Source: Enrichr library Cancer Cell Line Encyclopedia
Set type: genes highly expressed in a cancer cell line relative to other lines
Resource: https://portals.broadinstitute.org/ccle/home

Genes (89):
- MN1 (MN1 proto-oncogene, transcriptional regulator)
- KRTAP4-8 (keratin associated protein 4-8)
- TMEM130 (transmembrane protein 130)
- KRTAP1-1 (keratin associated protein 1-1)
- GLIS1 (GLIS family zinc finger 1)
- TWIST2 (twist family bHLH transcription factor 2)
- REC114 (REC114 meiotic recombination protein)
- DKK2 (dickkopf Wnt signaling pathway inhibitor 2)
- ITGA11 (integrin subunit alpha 11)
- PCDHB15 (protocadherin beta 15)
- ELN (elastin)
- MAP3K7CL (MAP3K7 C-terminal like)
- MEOX1 (mesenchyme homeobox 1)
- TBX20 (T-box transcription factor 20)
- LRRC15 (leucine rich repeat containing 15)
- PLA2G4C (phospholipase A2 group IVC)
- CMKLR1 (chemerin chemokine-like receptor 1)
- COL7A1 (collagen type VII alpha 1 chain)
- COL6A1 (collagen type VI alpha 1 chain)
- EMILIN1 (elastin microfibril interfacer 1)
- F2RL2 (coagulation factor II thrombin receptor like 2)
- EN1 (engrailed homeobox 1)
- ADAMTS5 (ADAM metallopeptidase with thrombospondin type 1 motif 5)
- TH (tyrosine hydroxylase)
- GABRB1 (gamma-aminobutyric acid type A receptor subunit beta1)
- LOC100507226
- CCN4 (cellular communication network factor 4)
- PCDHGC3 (protocadherin gamma subfamily C, 3)
- BDNF-AS (BDNF antisense RNA)
- DNM3 (dynamin 3)
- EDNRA (endothelin receptor type A)
- HSPB7 (heat shock protein family B (small) member 7)
- LRRC17 (leucine rich repeat containing 17)
- KCNJ15 (potassium inwardly rectifying channel subfamily J member 15)
- ADAMTSL1 (ADAMTS like 1)
- SNED1 (sushi, nidogen and EGF like domains 1)
- TCEAL7 (transcription elongation factor A like 7)
- CACNA2D3 (calcium voltage-gated channel auxiliary subunit alpha2delta 3)
- PDE1C (phosphodiesterase 1C)
- LINC01551 (long independently transcribed non-coding RNA 1551)
- ITGA10 (integrin subunit alpha 10)
- FOXG1 (forkhead box G1)
- LOC100505491
- SOCS1 (suppressor of cytokine signaling 1)
- SPATA22 (spermatogenesis associated 22)
- ZMYND12 (zinc finger MYND-type containing 12)
- COL8A2 (collagen type VIII alpha 2 chain)
- ADAM33 (ADAM metallopeptidase domain 33)
- OMD (osteomodulin)
- FOXC2 (forkhead box C2)
- DPT (dermatopontin)
- MEGF6 (multiple EGF like domains 6)
- NDP (norrin cystine knot growth factor NDP)
- TMEM119 (transmembrane protein 119)
- CH25H (cholesterol 25-hydroxylase)
- VCAM1 (vascular cell adhesion molecule 1)
- LDB2 (LIM domain binding 2)
- SYNJ2 (synaptojanin 2)
- ZIC1 (Zic family zinc finger 1)
- MGC45800
- SSC5D (scavenger receptor cysteine rich family member with 5 domains)
- GDF5 (growth differentiation factor 5)
- AFF3 (ALF transcription elongation factor 3)
- GAS1 (growth arrest specific 1)
- SNORD114-3 (small nucleolar RNA, C/D box 114-3)
- PLPP7 (phospholipid phosphatase 7 (inactive))
- CXCL12 (C-X-C motif chemokine ligand 12)
- PKNOX2 (PBX/knotted 1 homeobox 2)
- XK (X-linked Kx blood group antigen, Kell and VPS13A binding protein)
- COL21A1 (collagen type XXI alpha 1 chain)
- GRIN2A (glutamate ionotropic receptor NMDA type subunit 2A)
- GREM2 (gremlin 2, DAN family BMP antagonist)
- ROS1 (ROS proto-oncogene 1, receptor tyrosine kinase)
- MFAP4 (microfibril associated protein 4)
- LOC100507466
- PCOLCE (procollagen C-endopeptidase enhancer)
- PLXDC1 (plexin domain containing 1)
- ADAMTS15 (ADAM metallopeptidase with thrombospondin type 1 motif 15)
- RXFP2 (relaxin family peptide receptor 2)
- COLEC12 (collectin subfamily member 12)
- PNOC (prepronociceptin)
- CLDN11 (claudin 11)
- CACNA1A (calcium voltage-gated channel subunit alpha1 A)
- HHIP (hedgehog interacting protein)
- LINC00619 (long independently transcribed non-coding RNA 619)
- TRPV3 (transient receptor potential cation channel subfamily V member 3)
- MPP4 (MAGUK p55 scaffold protein 4)
- HTR2A (5-hydroxytryptamine receptor 2A)
- BGN (biglycan)
